NAP1L1 (Homo sapiens): relations recorded in MSigDB transcription factor motif sets

NAP1L1 has its expression controlled by FOXO4; TAL1; TCF4.